Organism: Homo sapiens
Source: Harmonizome dataset DisGeNET Gene-Disease Associations
Set type: disease
Association: gene-disease associations curated from genetic association studies
Measurement: genetic association by data aggregation from genome-wide association and other genetic association studies

Genes (36):
ACKR3, ADRA1A, ADRA2B, APRT, ASAH1, BRD2, BRS3, CALCA, COASY, CXCR6, EDNRA, GH1, GHRH, GNAS, GPR42, HCAR3, LPAR2, MC4R, MFAP1, PDE4D, PDGFB, PHPT1, PRKAR1A, PRMT7, PTH,
PTH1R, PTHLH, PTRH1, REN, SNU13, SOX3, SSTR4, STK25, STX16, TRH, WDR20

Gene list: Pseudohypoparathyroidism
OMIM mapping confirmed by DO. [SN]. (Human Disease Ontology, DOID_4184)
Link: https://www.disgenet.org/browser/0/1/0/C1864100
